Organism: Homo sapiens
Source: Harmonizome dataset PhosphoSitePlus Substrates of Kinases
Set type: kinase
Association: substrate-kinase associations from low-throughput or high-throughput phosphoproteomics data
Measurement: association by data aggregation

Genes (1):
- PTPN1 (protein tyrosine phosphatase non-receptor type 1)

Set: CLK2
CDC-like kinase 2. This gene encodes a dual specificity protein kinase that phosphorylates serine/threonine and tyrosine-containing substrates. Activity of this protein regulates serine- and arginine-rich (SR) proteins of the spliceosomal complex, thereby influencing alternative transcript splicing. Chromosomal translocations have been characterized between this locus and the PAFAH1B3 (platelet-activating factor acetylhydrolase 1b, catalytic subunit 3 (29kDa)) gene on chromosome 19, resulting in the production of a fusion protein. Note that this gene is distinct from the TELO2 gene (GeneID:9894), which shares the CLK2 alias, but encodes a protein that is involved in telomere length regulation. There is a pseudogene for this gene on chromosome 7. Alternative splicing results in multiple transcript variants. [provided by RefSeq, Jun 2014] (NCBI Entrez Gene Database, 1196)
Link: http://www.ncbi.nlm.nih.gov/gene/1196
